Set: Pyramus (VIII)
Species: Mus musculus (genes given as human orthologs)
Database: Harmonizome dataset Allen Brain Atlas Adult Mouse Brain Tissue Gene Expression Profiles
Set type: tissue
Association: gene-tissue associations by differential expression of gene across tissues
Measurement: gene expression by in situ hybridization

High expression (1538):
TPP2, LIPN, GPR37L1, KRT76, TM7SF3, KCNN3, ZIK1, OR4K1, GKN2, EN2, FOXP4, SLC67A2, ZNF780B, PIGG, DUSP10, DRG2, OR1L8, PRSS57, TRMT13, PHF7, GJB4, JUP, ZNF799, B3GNT5, TUBGCP4,
HSD11B1, TOB2, SNAPC3, DIPK1C, ZNF445, DAP, MED1, PRPF38B, TSPAN11, CLCA4, GRM4, SPSB1, KMT2A, SLC35C1, FAM107B, PKD2L2, RMDN3, FNIP2, MYBPC1, C7, PIGS, RDH11, NTM, PHC2, RAB3D,
SLC25A40, CCNK, TMEM80, SPESP1, FAAP100, TFCP2L1, OR1S1, PFAS, PIGK, HBEGF, ZNF142, ZBTB25, MIA3, CLEC14A, SEMA4C, RADIL, ATAD5, PTCHD4, KRT84, UAP1L1, SLC22A4, TMEM243, WDR17, CDK1, DCK,
TBX3, ARHGEF37, PAQR6, AFF1, CHERP, KRT27, LRRFIP1, ZNF865, C20orf141, STRN3, MRTFB, PCDHGA1, PDE9A, SELENON, GSKIP, DAO, INTS11, LHX1, P2RX4, PCSK6, ITGB1BP1, COMMD2, KATNB1, GBP2, CXCR1,
SLC41A3, PDE5A, FAM117A, SESTD1, INCENP, CORO2B, GABRR2, INTU, SFXN5, TCHHL1, DIPK1B, TMEM89, CEP76, RNF19B, PDHX, PDCL, THAP12, CXCL14, SMARCC2, HIF3A, LMX1A, ARHGAP20, INTS6, ZNF579, ST8SIA5,
APH1B, B3GALNT2, TMEM225, MTCL1, AWAT1, CCDC134, RGS8, SAT1, TRPC3, SPNS3, HES3, ARHGAP26, DGKZ, CALHM2, SPRY4, LRIG1, DIPK2A, MRPS25, SLC20A2, UBE2L3, SLC1A6, CERK, MKRN3, GDF10, CASQ2,
COX17, RLIG1, HCN4, ERBIN, SLC6A1, OIT3, TRIM10, SVIL, CEP120, MPEG1, ABCG1, ACSBG1, AP1AR, CATSPER1, WDR38, PPFIA1, IDE, HOXC9, TM2D2, ARHGAP31, PREX2, PSMB2, HYLS1, AIFM3, RELN,
ZNF567, EQTN, POGK, IFNK, TIMP4, ARHGAP5, B3GAT3, IER3, SMC3, DFFB, GLDC, PTPN9, EBF1, POLR3K, STK36, CCL3L3, SYTL3, FGD3, TM6SF1, MSH5, FAM78B, PPP1R17, TBC1D4, BCAR1, PKP3,
GRID2, ERRFI1, GRIK2, JRKL, TMPRSS15, CRHR1, DLL4, THRAP3, CEP126, PCP2, PPT2, PTPRZ1, ATP2A3, THSD7A, SMAD1, PUM2, YIF1B, SYNDIG1, PAXBP1, PTPN13, SERINC2, CCDC28B, CCDC38, NREP, ETFA,
ATP13A3, HIBCH, PCDHGA3, ELF3, WFDC5, SNRNP200, MRPL9, SERPINB7, HSPA14, IKZF2, PLEKHO1, KNDC1, GRIA4, MFSD11, RNH1, WIZ, TBC1D25, NR2C2AP, TMEM109, FSHR, SLC4A4, EXOC6B, RASEF, C9orf85, EGFL8,
ITGA3, RIMS1, GGCX, CYTH3, DCUN1D5, HUNK, DGKE, AMPD1, KHSRP, THEMIS, KIT, PCDHGC3, TDRD6, EEF1AKMT1, H4C16, CFL1, HIPK2, TMEM201, PTPRR, COG6, POLR1B, RBL2, SEC61A1, WDR20, STK17B,
DACT1, LUZP2, FRMPD4, C1orf210, GNG13, TEX261, WFIKKN1, TBPL2, EMC7, CACTIN, TAOK2, DTYMK, PAX2, SRI, SEL1L, XPO5, PCSK4, SCFD1, NYAP2, SLC35D1, EFHB, CDH18, LOC100507656, MIF4GD, GPR180,
GOLIM4, CAPN15, PSD2, POM121L2, DNASE1, UNC5C, PDP2, PTAR1, KCNA6, MTSS1, SGMS1, ADAMTS13, WWTR1, PLXDC1, RELA, LOC100506944, LCAT, IPO5, FAM107A, CDH22, PAPPA2, ELOVL7, PEX13, WNT3, ARRB1,
PRKG1, CBLL1, DCDC1, CTBP2, AQP4, INPP4A, NLRP2, WHRN, RAD51C, RASA4, BPIFC, SELENOS, PCDHGA6, HTR5A, ITPRIPL2, MRGPRG, PLEKHD1, GNAO1, BCLAF3, ASPH, SPECC1, GRIN1, EDNRB, KCTD18, BTG1,
ZDHHC14, SLC1A3, DDIT3, LGI4, C16orf95, FOXK2, GPR63, MYO10, OPA3, GFRAL, ZBTB42, TOLLIP, MRGPRX4, TMEM61, CHEK2, NTN3, TTLL5, DEGS1, PORCN, CCDC120, FGF7, TMEM47, RNASE11, KCNK13, VPS26B,
SOCS3, FBXL3, SPAG5, ADAD2, BOC, ARL6IP6, TOB1, CBLN1, ZNRF4, SRL, LOC100505767, THOC2, TRIM29, MRPL49, CKAP4, PLEKHG2, CNR1, CADM3, FOSL1, TNFSF18, NT5C1A, ABLIM1, OPRD1, BLOC1S5, USP28,
HERC3, HOMER3, RUSF1, RUSC1, CDH1, SERPINA5, HPCAL1, ZCCHC24, SEPTIN1, PLA2G7, METRN, SLC9A3, PITPNM1, CASR, MGAT4B, DUS3L, ZNF775, SFXN4, ELL2, DGKD, LINGO3, ABCA12, MEGF9, KCTD2, FSAF1,
SLC25A18, CLEC16A, NAT8B, AUTS2, HTR1B, PEPD, PAX6, TRIM50, CCL25, GSPT1, NIBAN1, ARAP1, CIB3, G6PD, HOPX, CDC42EP4, C16orf90, PCDHGA4, SRD5A3, LCORL, ECM2, PIGT, OGG1, PLP2, ANO6,
KCNIP1, CD300LG, PLPP6, FAAP20, DIRAS2, CLCN7, STRIP2, ACOT2, TMEM94, LMNB2, RAF1, KITLG, RFX4, HCN1, TLX3, CARD6, NAV2, PLCB3, FMO4, ORAI3, DCAF6, CREB3L2, MAPKAPK2, SLC24A4, ETNPPL,
VIM, BRD10, SMG1, SETDB2, PXK, MAVS, A2M, PCGF2, TMEM204, TSPAN9, PPTC7, BAG4, CDH15, CREG1, ETV1, FBXO33, STAC, ZNF346, CHN2, RBM39, VPS36, CNDP2, CNPPD1, PRADC1, INPP5E,
CLTRN, FRRS1L, ARAP2, RXYLT1, ALPK2, CELF4, PRSS22, ZEB1, OR3A3, CRY1, TINF2, CAD, DMXL1, PPP1R16B, TRMT9B, CCDC116, C1orf198, AOC3, PIWIL4, CLCN1, KRT6B, ZBTB7B, HCN3, CCDC90B, LRP8,
PSEN2, DACH1, MIDN, IL40, TMEM44, SEPTIN2, PCDHGA10, UXT, OTC, C12orf56, PDE6H, RNF112, NRG2, TFF1, SLC9B1, CDK16, PHF2, TSSK1B, KRT71, INPP5A, BTBD1, SPRY3, ZIC5, LY6G5B, THEM4,
PCDHAC2, HTRA1, TSPAN15, ZIC1, NEUROD1, LHX5, SMOX, REG3G, TFAP2B, CEP72, TESPA1, TSPAN2, EXTL2, ODF2, MICB, LRRC20, IL16, CACFD1, NUP210L, CALU, SELENOI, CKAP2L, HDDC3, PSPN, LRRC63,
BARX2, MLLT6, LHPP, MTCH2, EML5, GNA13, CPEB1, SPIRE1, NT5M, ZRANB1, TMC1, SLC71A1, KCNT1, SPATA31G1, PHACTR2, CHML, TTLL4, SH2D7, HDAC8, MGAT5, GOPC, AATF, ZFAND5, RPRD1B, GALNT13,
MYORG, FURIN, MYEF2, ZBTB46, LAPTM4B, GORASP2, DOCK9, GIT2, RO60, CNTN6, H2AC15, EXOSC1, CNPY1, IRAG2, BRF1, KRT75, BTBD3, ZIC4, RICTOR, IZUMO1R, NFYA, PTPRM, ASTN2, HDAC10, GPR142,
PRDM16, IGHMBP2, CLDND1, EHD2, AKT2, DUSP5, CBLN3, TMEM69, RBAK, OR8I2, EIF2AK2, IFT81, ATG3, CHFR, UBASH3B, PPP4R4, IMPDH1, RIMS2, PITPNM3, SHISA6, MESP2, VAMP3, PLPBP, ULK1, STEAP2,
FAM149A, SLC22A25, DKK4, SFR1, XK, ARHGAP23, ADAMTSL1, PHGDH, MPP3, OXTR, SYNE1, ST3GAL2, DNAJC5B, C18orf32, KCNIP4, TMX3, PPDPF, DNER, NKAIN4, GNAQ, TMEM39A, MIEF1, DPP10, RSPO1, RABEP1,
ANGPTL4, CDKN1A, BMS1, GATA2, SUN1, ACER1, PPM1B, TSPAN14, MCC, MAPKAPK3, TST, CSDC2, PDE1C, RNFT1, APPL2, MPZL1, ADPRHL1, RAB43, NR1I2, ANKDD1B, CEP295NL, FGFR4, OAS3, BCOR, TMT1A,
FAM228B, HNRNPLL, CABP4, DNM3, ZDHHC18, HEPACAM, ZNF3, DARS1, HERPUD2, QRICH1, SLC7A8, RHOT1, LFNG, SNX19, NUP153, LAMTOR3, FREM1, TJP2, GAL3ST3, FAM167A, ME1, BZW2, LRRC59, RGS5, MTUS1,
CYP27A1, C1orf21, SNRK, DNMT3L, CKMT2, CHRDL1, MMP24, C9orf50, PCDHGA5, EXPH5, GPRC6A, GSAP, SPAG7, UBE2G1, SETD7, CHD7, TSPAN31, VLDLR, GRM1, JAM2, SEMA3A, WSCD2, ALS2, GATA4, CALB2,
STRA13, PPARD, HK2, COXFA4L2, GRB7, SEL1L3, COL5A3, LGR4, TCF20, PHF3, PCDHGA8, DTX1, PVALB, YRDC, GID4, LRCH1, HELT, OPN3, OR10C1, CYTIP, SON, OR5I1, TBC1D8B, SYNE2, TSGA13,
TPRKB, ANKK1, FASTKD3, SOX15, PCBP4, GPRC5C, SRRM4, UQCR10, TPST2, CLDN4, FNBP1, ERI2, PLXNB2, RPS6KA1, EPS8L3, AGFG2, ARK2N, UBA7, LIN28A, H1-0, SIX2, SLC12A6, DBNDD2, ORAI2, TXLNG,
OFD1, PIK3R6, KHNYN, CYP26B1, MFSD12, TRAPPC11, CNKSR3, FOXO4, ALDOC, ZCWPW1, ODR4, CDC42BPA, SHMT2, NCAPD3, CCT8L2, OR4B1, TLNRD1, CA7, GLI1, ZBTB44, FBXL19, C19orf18, CRBN, TNIP3, POU2F1,
KLHL9, ATXN7L1, PTPRB, CHM, ABCD3, VSX2, MOB4, NECTIN1, KCND3, RAG2, XRCC1, FGFR2, PBX1, KDM6A, CERCAM, UBN2, ZNF687, CLDN12, SPHKAP, ZIC2, VPS13B, NWD1, RNF41, ZNF385B, RPS6KB2,
ARHGEF26, SH2D4B, CACNA1G, SURF4, LXN, HHATL, ID2, PARP4, MICOS10, SEMA6C, PCDHGB2, HHEX, PUS7, TVP23A, B3GNT2, BCAR3, PSPC1, RYR1, CYP20A1, SCYL2, TXNDC15, BIRC2, PMM2, KICS2, MYPOP,
RORA, MMP25, DPF3, ERN1, GAPDHS, PTCHD1, ANKRD60, DVL3, RPTOR, SRSF2, NWD2, CEP85, KIF15, BCL6, MGAT2, CHGB, AKR1B1, FNDC5, CAMKK2, IBSP, PPARGC1B, MEPE, CRAMP1, PMEPA1, MICALL1,
PPP6R2, CCL13, TCF19, MBD4, IMPA1, CCDC137, INSYN1, RHOD, TOMM40L, MS4A1, IFNGR2, DDX11, TCFL5, PPM1D, MPV17L2, ZNF641, TREM1, TCP11X2, LDAH, CLMN, OR4D5, HEY2, NPB, DIDO1, GRIN2C,
RCOR2, ABHD3, ZNF846, SDR42E1, UGGT1, PC, PHACTR4, VAPA, PATL1, MAX, TMEM169, FOXF2, UPF1, PRR9, NFE2L3, EPAS1, UBALD1, NPAS3, VASN, SMARCD2, C2orf81, FAR2, CCDC88A, BMAL1, MIER1,
DGUOK, RHOBTB3, GJA1, CCL11, MSL2, KCNC1, ADAM11, LYPD5, SCN2B, ZNF219, SPTB, SEC31B, TTC38, KNL1, LIG3, SOX9, MMP28, SEPTIN7, GABPB2, ERC1, MITF, POLRMT, ZMAT3, MAB21L4, IL4R,
AASS, PROM1, METTL3, ERG, GPD1, ZNF267, MAPK14, FADS6, CACNG2, MTSS2, PROK2, PAN2, KDM2A, OTOG, LIMS2, TMTC2, UBXN7, USP6NL, KLF2, LGALS9B, ATF7IP, TMEM41A, TESK1, RGMA, MLPH,
LPP, SLC12A3, ZNF12, GM2A, NEU4, ZFP36L1, MEGF10, PCDHB1, IK, MOB3A, LAMA1, MED18, KRT81, GAREM2, WASF3, NPR1, AMER3, EIF5, FAM169A, PATJ, C5AR2, HYAL2, ITCH, MEGF11, PAK2,
FAM181B, SLC66A2, NTN1, PARP6, STAP2, SDHD, FMOD, CDK5RAP2, NINJ2, ADCY1, DMRTC2, DPP6, QRSL1, MYOD1, KCNJ8, PI16, ZNF32, UGCG, LURAP1, TMEM185A, TNFSF8, ALDH1L1, PWWP2A, BRPF1, GTF2H2,
RNF135, CKM, MTPAP, NOBOX, ZBTB24, OGFRL1, ENGASE, ATF5, GFOD1, UBE2G2, ZNF521, AP2A1, KRT32, HIPK3, GREM1, CA5A, CNIH2, RGL3, NODAL, RUNX1T1, SNAPC4, LLGL1, GPBAR1, ZNF583, SYNGR4,
TICAM1, PGAP3, ECE1, CBY2, IER3IP1, NHSL1, ERICH6B, RTP2, TRAPPC8, PRSS38, SCNN1B, HECTD4, TM9SF4, WNT7A, KCTD12, GFER, DPY19L3, SYBU, ZW10, COL5A1, TMEM64, FRY, ZC2HC1A, RBFOX2, LY86,
THAP2, SNX17, RPH3A, TMEM145, SLC7A7, SOS2, NLRP10, NTN4, SLC32A1, SLC25A29, PIM1, MYRFL, POLE4, FLT3, GRAMD2B, SLC49A4, RAD17, PCDHGA7, PIEZO1, TMEM139, CBFA2T3, TMA7, SKI, ZNF385A, ARFGAP1,
RPGR, TYMP, ALKBH4, DAGLA, FBXL5, GDPD1, CCDC14, WNT6, GRB2, SLC12A9, ATXN7, HOXC5, RIMS3, TRIL, KRT16, COL4A5, KCNG4, EVA1B, INPP5J, SMIM23, PLXDC2, AARD, TREH, GRID2IP, MYBPC3,
ANKS6, ZNF266, IFT57, BTD, EGLN3, C2orf68, CDKN1B, RNFT2, LIPM, UPK2, NFIC, PAK4, SAYSD1, ACBD5, NIT1, COL27A1, CSTB, BUD13, GMPPA, ATP1B2, RPRD2, ZBTB12, ZKSCAN1, MDK, PHF5A,
PCDHB8, ZFC3H1, PKP4, ZNF296, HAAO, TNFSF14, ACBD4, OR2V2, CRMP1, KCTD5, PTPN4, JMJD1C, TMEM171, WNT4, TLE3, IGLON5, MYCT1, CLDN5, CDS1, GABRA6, FCGBP, ATN1, PTPRA, POU2F3, ZNF717,
CELSR1, VPS13C, LRRC32, TIGD5, PARP1, POFUT2, BHMT2, ADAMTS6, SRP68, B4GALT5, KRT31, SLCO6A1, OR7C2, ANKRD1, USP53, SPARC, MAN2A2, TNC, RP1, TSTD1, PLA2G2F, ADAMTS16, TATDN3, GGACT, TANGO6,
TULP3, FAM91A1, TMEM106B, CFAP97, GPR119, PYCR1, PLTP, MARCHF4, CA8, ERVFRD-1, NEUROD2, PALS2, DRG1, FZD1, ZNF608, DLX4, GLCE, MSI1, PRPF4, NCOA1, TMEM74, HIGD1A, AMELY, NGRN, SLC44A5,
TRIM16, FOXO3, KAT8, RALGPS1, SAP130, TBX4, CDC42EP1, GPR15, TIGD3, PTPN2, UCN, AGTRAP, PIGC, PAGR1, GPC6, MRPL11, PCDHB15, CXorf66, ARHGAP12, RAB5B, MED8, EML1, H2AZ2, TMC3, DNAH6,
PCDHGB1, FBXL9P, DCAF4, CORIN, CAPN13, ZMYM4, CDCP1, VRTN, TMF1, SUFU, PHACTR3, FAM124B, VPS37D, SLC12A8, SDF2L1, ALKBH5, PPP1R14B, APOL6, ERICH1, PIKFYVE, CD109, PLK5, SEC16A, FJX1, VEGFB,
RBMS1, KRABD3, SLC5A1, ATP1A4, CRTAM, SRPRB, SNX22, STK38L, MAZ, ATP7A, MFAP3L, PDILT, ZMIZ1, ZFP91, RAPGEFL1, SEPTIN4, PCDHGA9, EOMES, PKD1L2, PGC, CACNA2D2, USP18, SLC9A5, PASK, GRPEL2,
MAPK13, BARX1, USP7, LIN7A, RRP15, UBTF, PNRC1, MED12, IGFBP5, MTMR4, TCF12, NCOR1, CD248, PSIP1, LRRC14B, SLC22A15, STAG1, ARL9, ICMT, SCN7A, CCDC169-SOHLH2, FOXC1, SLC6A6, ZNF560, RAD9A,
PRKCD, PLEKHM3, ZFYVE26, LATS2, ACKR1, OPTC, PCDHA2, MICAL3, OSTM1, KCNJ9, SH3RF2, CNOT9, SLC20A1, LRRC73, CRKL, HDHD3, SLC23A3, TTC34, TRIP13, NUP107, CFLAR, STARD5, SLC2A9, PPP1R10, MMP10,
LRCOL1, MGA, CENPO, FRMD4A, PRAG1, KIF13A, CABLES1, RAB5C, MEX3C, CLN8, C12orf42, TREML1, ID4, WNT7B, ACAD11, HAPSTR1, CD79A, TBX10, SNED1, LALBA, DBI, FMN2, PLAG1, JARID2, ZNF516,
PRKX, ELMO1, GCM2, CACNG5, CD207, ATP1A2, PTGER1, SCRN1, ZNF384, MON1B, ARHGAP33, HEBP2, CFD, RNF43, GMNC, TMPRSS11A, ZNF787, VPS9D1, SOX6, ZNF664, ITGA6, KRT82, CALHM6, MAP4K1, PTPN18,
ISCA2, NXT2, SLC71A2, LRCH2, STK10, PON3, UFM1, BNIP5, SLC38A5, SYVN1, PCCB, NEK1, KANK2, RPS6KA5, ZNF182, IREB2, CIB1, MINDY1, BATF2, SEMA6D, NFE2, ANXA1, RHOU, RAB34, SNRNP40,
TYSND1, UGGT2, LOC730159, TMEM177, VSIG1, DNAJC3, RTEL1, BOLA1, ST8SIA2, PALLD, NALF1, PPP2R5B, LRRC8C, IGSF23, ARL4C, SMPDL3A, ZNF235, SYT14, PRR23A, LRRC52, DNALI1, ZBTB5, TYW1, PIK3R3, SH2D1B,
TAB3, C5orf15, MXD3, ELMOD3, ELOVL6, MREG, SCARB1, RNF8, POLR3G, MEIS3, GAB1, RNF182, PHF8, PTX4, CACNG7, SYT1, ANAPC13, OAT, IPO13, DLC1, RSBN1L, LHFPL3, GIPC2, PXN, SLC2A1,
BCAN, SHANK3, RGS6, IL18RAP, KCTD21, MND1, SLC35F1, TMCC3, LATS1, TRIM6, TAF6, LPO, BICDL1, MAPKBP1, TMPRSS12, FABP6, GTPBP10, KIRREL2, RMND5A, COL8A2, CEP192, TOMM22, SERTAD2, CCNT2, VGLL3,
PAX7, PCDHGA2, CAPN10, NEB, TRIP6, CD46, CLPP, PHKG1, YBX2, SIAH1, ATP13A4, GMPS, TRAT1

Low expression (96):
- UTP4 (UTP4 small subunit processome component)
- PLA2G15 (phospholipase A2 group XV)
- RIOK2 (RIO kinase 2)
- EIF3B (eukaryotic translation initiation factor 3 subunit B)
- STK32C (serine/threonine kinase 32C)
- PHF23 (PHD finger protein 23)
- PAK3 (p21 (RAC1) activated kinase 3)
- NLRX1 (NLR family member X1)
- CCDC77 (coiled-coil domain containing 77)
- XXYLT1 (xyloside xylosyltransferase 1)
- HTR3B (5-hydroxytryptamine receptor 3B)
- ENAH (ENAH actin regulator)
- AFG1L (AFG1 like ATPase)
- AGBL4 (AGBL carboxypeptidase 4)
- KCNIP2 (potassium voltage-gated channel interacting protein 2)
- TANGO2 (transport and golgi organization 2 homolog)
- SPACA4 (sperm acrosome associated 4)
- TRPC6 (transient receptor potential cation channel subfamily C member 6)
- ACP2 (acid phosphatase 2, lysosomal)
- NUCB2 (nucleobindin 2)
- VILL (villin like)
- RPS15 (ribosomal protein S15)
- GRPR (gastrin releasing peptide receptor)
- RPL35A (ribosomal protein L35a)
- TMBIM6 (transmembrane BAX inhibitor motif containing 6)
- DDI2 (DDI proteasomal shuttling factor 2)
- COG2 (component of oligomeric golgi complex 2)
- SLC37A1 (solute carrier family 37 member 1)
- FAM241B (family with sequence similarity 241 member B)
- MTMR10 (myotubularin related protein 10)
- GAL3ST1 (galactose-3-O-sulfotransferase 1)
- DCXR (dicarbonyl and L-xylulose reductase)
- SHTN1 (shootin 1)
- CCN4 (cellular communication network factor 4)
- DYNC1LI1 (dynein cytoplasmic 1 light intermediate chain 1)
- CYRIB (CYFIP related Rac1 interactor B)
- FANCE (FA complementation group E)
- ERBB4 (erb-b2 receptor tyrosine kinase 4)
- RHBDD2 (rhomboid domain containing 2)
- PECR (peroxisomal trans-2-enoyl-CoA reductase)
- TUBA1B (tubulin alpha 1b)
- ECT2 (epithelial cell transforming 2)
- EZH1 (enhancer of zeste 1 polycomb repressive complex 2 subunit)
- NCKAP1L (NCK associated protein 1 like)
- LMBR1 (limb development membrane protein 1)
- PDE1A (phosphodiesterase 1A)
- RPS3 (ribosomal protein S3)
- LMBRD1 (LMBR1 domain containing 1)
- LAMP5 (lysosome associated membrane protein 5)
- NLE1 (notchless homolog 1)
- MTERF2 (mitochondrial transcription termination factor 2)
- VPS37C (VPS37C subunit of ESCRT-I)
- CRTAC1 (cartilage acidic protein 1)
- ASCC2 (activating signal cointegrator 1 complex subunit 2)
- TOR1AIP2 (torsin 1A interacting protein 2)
- GLP2R (glucagon like peptide 2 receptor)
- SSBP4 (single stranded DNA binding protein 4)
- CIB2 (calcium and integrin binding family member 2)
- NUDC (nuclear distribution C, dynein complex regulator)
- RRP7A (ribosomal RNA processing 7 homolog A)
- WNT11 (Wnt family member 11)
- PHKA2 (phosphorylase kinase regulatory subunit alpha 2)
- SLAMF6 (SLAM family member 6)
- CAV3 (caveolin 3)
- MACC1 (MET transcriptional regulator MACC1)
- LRRC25 (leucine rich repeat containing 25)
- CAAP1 (caspase activity and apoptosis inhibitor 1)
- REXO2 (RNA exonuclease 2)
- HSD17B13 (hydroxysteroid 17-beta dehydrogenase 13)
- EGFL7 (EGF like domain multiple 7)
- LIME1 (Lck interacting transmembrane adaptor 1)
- RPS25 (ribosomal protein S25)
- FBXO45 (F-box protein 45)
- EIF3M (eukaryotic translation initiation factor 3 subunit M)
- HTR3A (5-hydroxytryptamine receptor 3A)
- RABIF (RAB interacting factor)
- CYP7B1 (cytochrome P450 family 7 subfamily B member 1)
- TERF1 (telomeric repeat binding factor 1)
- KIF2C (kinesin family member 2C)
- CES4A (carboxylesterase 4A)
- SSH3 (slingshot protein phosphatase 3)
- SLC6A11 (solute carrier family 6 member 11)
- KIAA1191 (KIAA1191)
- MORN3 (MORN repeat containing 3)
- RPL35 (ribosomal protein L35)
- POU2F2 (POU class 2 homeobox 2)
- MTIF2 (mitochondrial translational initiation factor 2)
- FABP5 (fatty acid binding protein 5)
- SULF2 (sulfatase 2)
- ACE (angiotensin I converting enzyme)
- CACNA1H (calcium voltage-gated channel subunit alpha1 H)
- SYPL2 (synaptophysin like 2)
- KHK (ketohexokinase)
- OMA1 (OMA1 zinc metallopeptidase)
- ACTL6B (actin like 6B)
- PAFAH1B2 (platelet activating factor acetylhydrolase 1b catalytic subunit 2)
